Organism: Sus scrofa
Source: Gene Ontology annotations
Aspect: biological process
Evidence codes: IEA electronic annotation

Genes annotated directly (2):
- PHLDB2 (pleckstrin homology like domain family B member 2): involved in, IEA
- FIGNL2: involved in, IEA

GO term: negative regulation of wound healing, spreading of epidermal cells
Any process that stops, prevents or reduces the frequency, rate or extent of wound healing, spreading of epidermal cells.
Identifier: GO:1903690
Synonyms: down regulation of wound healing, spreading of epidermal cells; down-regulation of wound healing, spreading of epidermal cells; downregulation of wound healing, spreading of epidermal cells
Parent terms: is a negative regulation of cell migration; is a negative regulation of wound healing; is a regulation of wound healing, spreading of epidermal cells
Regulates: negatively regulates wound healing, spreading of epidermal cells
